GO term: cellular response to zinc ion
Species: Rattus norvegicus
Database: Gene Ontology annotations
Description: Any process that results in a change in state or activity of a cell (in terms of movement, secretion, enzyme production, gene expression, etc.) as a result of a zinc ion stimulus.
Identifier: GO:0071294
Synonyms: cellular response to zinc
Parent terms: is a response to zinc ion; is a cellular response to metal ion
Aspect: biological process
Evidence codes: IBA biological aspect of ancestor; IDA direct assay; IEA electronic annotation; IEP expression pattern; IMP mutant phenotype; ISO sequence orthology; ISS sequence or structural similarity

Genes annotated directly (19):
- Mt2 (metallothionein 2): involved in, ISS; IBA; ISO
- Kcnk3 (potassium two pore domain channel subfamily K member 3): involved in, IEP PMID:9437008
- Glra1 (glycine receptor, alpha 1): involved in, ISS; ISO
- Tspo (translocator protein): involved in, IEP PMID:18709649
- Hvcn1 (hydrogen voltage-gated channel 1): involved in, ISO
- Glra2 (glycine receptor, alpha 2): involved in, ISO
- Parp1 (poly (ADP-ribose) polymerase 1): involved in, IEP PMID:23582235
- Dpys (dihydropyrimidinase): involved in, IDA PMID:7626590; IDA PMID:8307005
- Gpr39 (G protein-coupled receptor 39): acts upstream of or within, ISO
- Gabrb3 (gamma-aminobutyric acid type A receptor subunit beta 3): acts upstream of or within, ISO
- Mt1a (metallothionein 1a): acts upstream of or within, ISO | involved in, ISS; IBA; ISO
- Mt4 (metallothionein 4): involved in, IBA
- Mtf1 (metal-regulatory transcription factor 1): involved in, IEA; ISO
- Creb1 (cAMP responsive element binding protein 1): acts upstream of or within, ISO
- Glra3 (glycine receptor, alpha 3): involved in, IDA PMID:23895467
- Mt3 (metallothionein 3): involved in, IBA
- P2rx4 (purinergic receptor P2X 4): involved in, IDA PMID:8551329
- Grin2a (glutamate ionotropic receptor NMDA type subunit 2A): involved in, IMP PMID:19240037
- Gabrg2 (gamma-aminobutyric acid type A receptor subunit gamma 2): involved in, IDA PMID:20371809
